GO term: chromatin insulator sequence binding
Species: Rattus norvegicus
Database: Gene Ontology annotations
Description: Binding to a chromatin insulator sequence, a DNA sequence that prevents enhancer-mediated activation or repression of transcription.
Identifier: GO:0043035
Parent terms: is a chromatin DNA binding
Aspect: molecular function
Evidence codes: ISO sequence orthology

Genes annotated directly (1):
- Ctcf (CCCTC-binding factor): enables, ISO
